Organism: Homo sapiens
Source: Alliance of Genome Resources disease annotations
Evidence codes: IAGP association of genotype and phenotype; IEA electronic annotation

Associated genes (1):
- FBXL4 (F-box and leucine rich repeat protein 4): implicated via orthology, IEA based on fbxl4 (Dre) | implicated, IAGP

Disease: mitochondrial DNA depletion syndrome 13
A mitochondrial DNA depletion syndrome that is characterized by early infantile onset of encephalopathy, hypotonia, lactic acidosis, and severe global developmental delay, and has material basis in autosomal recessive inheritance of homozygous mutation in the F-box and leucine-rich repeat protein 4 gene on chromosome 6q16.
Identifier: DOID:0080131
Synonyms: FBXL4 deficiency; FBXL4-related condition; FBXL4-related encephalomyopathic mitochondrial DNA depletion syndrome; mitochondrial DNA depletion syndrome 13 (encephalomyopathic type); MTDPS13
Parent terms: is a autosomal recessive disease; is a mitochondrial DNA depletion syndrome; is a mitochondrial encephalomyopathy
